GO term: rRNA (adenine-N1-)-methyltransferase activity
Species: Sus scrofa
Database: Gene Ontology annotations
Description: Catalysis of the reaction: S-adenosyl-L-methionine + adenine(645) in 25S rRNA = S-adenosyl-L-homocysteine + N(1)-methyladenine(645) in 25S rRNA.
Identifier: GO:0106142
Parent terms: is a rRNA (adenine) methyltransferase activity
Aspect: molecular function
Evidence codes: IBA biological aspect of ancestor

Genes annotated directly (1):
- RRP8 (ribosomal RNA processing 8): enables, IBA
